Organism: Homo sapiens
Source: Harmonizome dataset GO Biological Process Annotations 2025
Set type: biological process
Association: gene-biological process associations from curated gene annotations
Measurement: association by literature curation

Genes (8):
NR1D1 CST7 PTPRC LDLR SYT12 TAFA3 GRN CX3CL1

Gene list: negative regulation of microglial cell activation
Link: http://amigo.geneontology.org/amigo/term/GO:1903979
